# TBC1D22B

Organism: Homo sapiens
Source: Enrichr library BioPlex 2017
Set type: proteins that physically interact with the named protein or belong to its complex
Resource: http://bioplex.hms.harvard.edu/

Genes (79):
- A2ML1 (alpha-2-macroglobulin like 1)
- ACBD3 (acyl-CoA binding domain containing 3)
- ACP3 (acid phosphatase 3)
- AKR1B10 (aldo-keto reductase family 1 member B10)
- ALOX12B (arachidonate 12-lipoxygenase, 12R type)
- ANXA8 (annexin A8)
- ARF6 (ARF GTPase 6)
- ARL8B (ARF like GTPase 8B)
- ARSF (arylsulfatase F)
- ASAH1 (N-acylsphingosine amidohydrolase 1)
- AZGP1 (alpha-2-glycoprotein 1, zinc-binding)
- CALML5 (calmodulin like 5)
- CAPG (capping actin protein, gelsolin like)
- CAPN1 (calpain 1)
- CAPNS2 (calpain small subunit 2)
- CASP14 (caspase 14)
- CD207 (CD207 molecule)
- CHI3L2 (chitinase 3 like 2)
- CPA4 (carboxypeptidase A4)
- CPM (carboxypeptidase M)
- CRYBG1 (crystallin beta-gamma domain containing 1)
- CST6 (cystatin E/M)
- CTSH (cathepsin H)
- CTSV (cathepsin V)
- DSG1 (desmoglein 1)
- ECM1 (extracellular matrix protein 1)
- EPPK1 (epiplakin 1)
- EPS8L1 (EPS8 signaling adaptor L1)
- EVPL (envoplakin)
- GLUL (glutamate-ammonia ligase)
- GM2A (ganglioside GM2 activator)
- GSDMA (gasdermin A)
- HAL (histidine ammonia-lyase)
- HMOX1 (heme oxygenase 1)
- IGHG1 (immunoglobulin heavy constant gamma 1 (G1m marker))
- IGHG2 (immunoglobulin heavy constant gamma 2 (G2m marker))
- IGKC (immunoglobulin kappa constant)
- IL1RN (interleukin 1 receptor antagonist)
- IL36RN (interleukin 36 receptor antagonist)
- IVL (involucrin)
- KLK10 (kallikrein related peptidase 10)
- KLK7 (kallikrein related peptidase 7)
- LCN2 (lipocalin 2)
- LGALS7B (galectin 7B)
- NCCRP1 (NCCRP1, F-box associated domain containing)
- NEU2 (neuraminidase 2)
- NLRP10 (NLR family pyrin domain containing 10)
- NT5C3A (5'-nucleotidase, cytosolic IIIA)
- PLA2G4E (phospholipase A2 group IVE)
- PLBD1 (phospholipase B domain containing 1)
- POF1B (POF1B actin binding protein)
- PPL (periplakin)
- RNASE7 (ribonuclease A family member 7)
- S100A16 (S100 calcium binding protein A16)
- S100A7 (S100 calcium binding protein A7)
- S100A7A (S100 calcium binding protein A7A)
- S100A8 (S100 calcium binding protein A8)
- S100A9 (S100 calcium binding protein A9)
- S100P (S100 calcium binding protein P)
- SBSN (suprabasin)
- SDR16C5 (short chain dehydrogenase/reductase family 16C member 5)
- SDR9C7 (short chain dehydrogenase/reductase family 9C member 7)
- SERPINA3 (serpin family A member 3)
- SERPINB1 (serpin family B member 1)
- SERPINB13 (serpin family B member 13)
- SERPINB3 (serpin family B member 3)
- SERPINB4 (serpin family B member 4)
- SERPINB5 (serpin family B member 5)
- SERPINB7 (serpin family B member 7)
- SERPINB8 (serpin family B member 8)
- SIGLECL1 (SIGLEC family like 1)
- STAT3 (signal transducer and activator of transcription 3)
- STS (steroid sulfatase)
- SULT2B1 (sulfotransferase family 2B member 1)
- TBC1D22A (TBC1 domain family member 22A)
- TGM1 (transglutaminase 1)
- TGM3 (transglutaminase 3)
- TRIM29 (tripartite motif containing 29)
- TYMP (thymidine phosphorylase)
